Sacral Chordoma
Homo sapiens, DisGeNET, all sources

UMLS: C4331269
Class: Neoplastic Process

Score below 0.1, mostly text-mined (10):
AR CDKN2B HIF1A MDM4 ABCC1 MSH3 MTAP ABCB1 IL33R TBC1D9
